GO term: positive regulation of mitochondrial outer membrane permeabilization involved in apoptotic signaling pathway
Species: Mus musculus
Database: Gene Ontology annotations
Description: Any process that activates or increases the frequency, rate or extent of mitochondrial outer membrane permeabilization involved in apoptotic signaling pathway.
Identifier: GO:1901030
Synonyms: positive regulation of MOMP; up regulation of mitochondrial outer membrane permeabilization; up regulation of MOMP; up-regulation of mitochondrial outer membrane permeabilization; up-regulation of MOMP; upregulation of mitochondrial outer membrane permeabilization
Parent terms: is a positive regulation of organelle organization; is a positive regulation of mitochondrial membrane permeability; is a positive regulation of transport; is a regulation of mitochondrial outer membrane permeabilization involved in apoptotic signaling pathway
Regulates: positively regulates mitochondrial outer membrane permeabilization
Aspect: biological process
Evidence codes: IDA direct assay; IEA electronic annotation; IMP mutant phenotype; ISO sequence orthology; NAS non-traceable author statement

Genes annotated directly (9):
- Atp5if1 (ATP synthase inhibitory factor subunit 1): acts upstream of or within, IMP PMID:19096392
- Bak1 (BCL2-antagonist/killer 1): involved in, NAS PMID:27488021
- Bok (BCL2-related ovarian killer): involved in, IDA PMID:26949185
- Gsk3a (glycogen synthase kinase 3 alpha): involved in, IDA PMID:16543145; IEA
- Gsk3b (glycogen synthase kinase 3 beta): involved in, IDA PMID:16543145; IEA
- Hip1r (huntingtin interacting protein 1 related): involved in, IEA; ISO
- Lrrk2 (leucine-rich repeat kinase 2): involved in, IEA; ISO
- Siva1 (SIVA1, apoptosis-inducing factor): involved in, ISO
- Zfp13 (zinc finger protein 13): involved in, IEA; ISO

Complexes and other annotated entities (1):
- BAK1 oligomer: involved in, NAS PMID:27488021
